Organism: Homo sapiens
Source: ChEA3 tissue library, hematopoietic
Content: genes co-expressed with the factor in samples of this tissue

Co-expressed genes (300):
PRMT1P1, RP11-618I10.3, RP11-24M17.3, AC083875.2, RPL35P6, AC074121.4, RP11-790I12.6, SNAI1, RP11-468N14.1, TPT1P7, SRC, PNMA8B, RIMBP3B, AL135787.1, RP11-384L8.2, RPS6KC1, RLIMP2, PDZK1P1, SLC16A2, TRGV5, COL11A2P1, RP11-212D3.2, PCYT1B, FAM8A6P, XXBAC-B562F10.11,
PDK2, RIMBP3, HNRNPA1P65, CTA-313A17.2, BRPF3, HUS1, NLRP2B, KLHL12, ANKRD46, UGT2B28, RP5-1132H15.3, CTD-2027G2.1, NHEJ1, SNAP47, LIPC, RP11-170N16.1, AC104634.3, CH17-472G23.1, ADAM20P1, ALMS1P1, CMPK2, RP11-415I12.1, ADGRG5, IL7, TAS2R20,
GHRL, NEIL2, RAB33A, MYO9A, KLF7, ZNF575, CDR2, RP11-9L18.2, RP3-382I10.7, CBFA2T2, HPS3, DYNLT3P2, VRK2, IL13RA1, ANKLE2, SIGLEC22P, USP13, FOXO6, XXYAC-YRM2136_A.2, UTP20, TCEAL5, SDCBP2, SEPTIN8, SMIM10L1, LCMT1,
USP35, UHRF2P1, UCN, ABC7-42391500H16.4, TRMT1, ARB2A, RUVBL1, SLC67A1-AS, DNAJA3, RP11-678D18.1, RRP9, XXBAC-BPG181B23.6, PILRB, RP11-69M1.4, CLEC9A, ZNF491, LSM12P1, CPLX1, TMEM219, PPP2R3A, RP5-967N21.7, XCR1, IGHEP2, UCHL5, KIZ,
AC007387.2, RPL23AP8, TCEA3, PPIL1, GMPR2, CDH26, BTLA, FAM120A2P, ADCK2, SDHAP3, MRPS27, AGPAT1, RPL36AP39, PAAF1, SLC7A7, C10orf143, CPNE3, INTS2, LNX2, HSP90AB1, KLHL8, ZNF287, TPM3P2, ABL2, NFATC1,
TMEM167A, PSMC1P5, RP3-522P13.1, AIFM3, NPHP3-ACAD11, ALG1L10P, RP11-401E9.3, RIPK3, SMAGP, RP11-426L16.10, RAB29, GZF1, ZNF366, BATF3, MAPK7, RP11-603B24.1, AC241585.1, RPL13AP23, TIFA, TEX22, ROGDI, RCN1P2, TEPSIN, RP11-567O18.1, C1orf54,
AL358852.1, CCDC28A, RAVER2, TRBJ2-2P, CENPS-CORT, CD34, PPFIA4, TIGD3, HLA-DOB, GPR174, ARPC3P1, RAI1, CCDC126, AMY1B, JPT2, RP11-220D10.1, ZNF334, BRWD3, ZNF527, AMY1A, RP11-1277A3.2, CRIP3, ATP1B3P1, MED30, RP11-428J1.2,
PYROXD2, EMC6, DLG3, RPL12P2, RP1-102E24.1, RP11-715J22.1, CDK4P1, TGFBR1, DMAP1, PGPEP1L, DDX11L16, ADORA2B, FHL2, ZNF440, RP11-29O13.1, CD300A, SOCS1, PLPP1, RP3-399J4.4, RPLP0, AC019181.3, DNAJC11, ENDOV, AKR1C4, TMEM92,
RPSA, OXT, PDZD9, BCOR, RP11-366M4.11, TMEM208, LIN7B, SAMD3, SLCO5A1, LDHAP5, AC009133.22, DYRK4, TDP2, RPS24P18, RPL12P39, DELE1, MESD, TRGV7, RP11-113A11.1, DLL1, EIPR1, RP11-496H15.2, OR2A20P, LA16C-431H6.6, PURA,
PI4KAP1, CTD-3214H19.4, AC007229.3, UBA1, ABCA5, OSTCP8, TIMCC, FUT3, INIP, DDX5, CPM, CCDC159, SF3B1, CNFN, SLC25A27, LMAN2L, DNAAF19, NAPEPLD, CCL25, TMEM260, SPG7, NLE1, NEXMIF, RPS3AP4, ATP5F1B,
SNX20, PPM1J, ACTL6A, ZNF566, PIP4P1, DYNC2LI1, PPIAP13, RP11-471L13.3, RP5-1120P11.4, CD74, FZD2, NOP56P3, PTPN2, XPO5, TBCEL, GMEB2, MAK16, SLC35F2, ATP5F1AP7, SNTB1, RPSAP75, MAL, DNAJA2, TNFRSF10A, TMEM69,
CYP2S1, RP11-291L19.1, AC087650.1, CLEC2A, UBE3C, HLA-DRA, SEPTIN3, CLEC12B, STX12, ATP6V1E2, MAMSTR, CSNK2A2, BCL2L2, SLC25A29, CCNT1, WDR45, RP11-643G16.4, TMT1B, SNX5P1, MCCC1, GUCY1B1, FEZ2, SLCO4A1, IGLL3P, RP5-1009N12.1

Transcription factor: RHOXF1 (Rhox homeobox family member 1)
